# L-serine:pyruvate transaminase activity

Organism: Xenopus tropicalis
Source: Gene Ontology annotations
Aspect: molecular function
Evidence codes: IBA biological aspect of ancestor; IEA electronic annotation

Catalysis of the reaction: L-serine + pyruvate = 3-hydroxypyruvate + L-alanine.

Genes annotated directly (1):
- agxt (alanine--glyoxylate and serine-- pyruvate aminotransferase): enables, IEA; IBA

Identifier: GO:0004760
Synonyms: L-serine-pyruvate transaminase activity; serine-pyruvate aminotransferase activity
Parent terms: is a L-alanine:oxo-acid transaminase activity
